Signature: Breast_Larsson07_3085genes
Species: Homo sapiens
Database: GeneSigDB
Description: Supplementary table 2. Translationally regulated genes.
Tissue: Breast
Study organism: Human
Platform: affy_U133Plus2
Source paper: PMID 17638893, SuppTable21

Genes (2242):
A1BG, AAAS, AAMP, AARSD1, ABCB10, ABCF2, ABHD14A, ABHD6, ABI2, ABLIM3, ABT1, AC008073.5, AC008074.1, AC010441.1, AC011357.1, AC012652.1, AC024270.1, ACAT2, ACD, ACKR3, ACOT7, ACP1, ACSL3, ACTR1A, ACTR1B,
ACTR3B, ACY1, ACYP1, ACYP2, ADA, ADAM17, ADGRG6, ADGRL2, ADI1, ADIPOR1, ADTRP, AGBL5, AGL, AGPAT5, AGPS, AGR2, AHCTF1, AHCY, AHNAK, AHR, AHSA1, AIDA, AIFM2, AIP, AJUBA,
AK1, AK2, AKAP11, AKR1A1, AKR1B10, AKR7A2, AKT1, AL096870.1, AL132986.1, AL360181.1, AL603926.1, ALDH1B1, ALDH3A1, ALDOA, ALDOC, ALG6, ALKBH2, ALKBH3, ALKBH4, ALKBH5, ALMS1, ALPK1, AMZ2, ANAPC11, ANAPC15,
ANAPC16, ANAPC2, ANAPC4, ANAPC5, ANGPTL4, ANK3, ANKHD1-EIF4EBP3, ANKMY2, ANKRD11, ANKRD12, ANKRD13B, ANKRD13C-DT, ANKRD18A, ANKRD50, ANKRD54, ANO1, ANTKMT, ANTXR1, ANTXR2, ANXA6, AP1M1, AP2M1, AP2S1, AP3S2, AP5S1,
APCDD1, APEH, APEX1, APEX2, APLF, APLP1, APOBEC3G, APOD, APPL1, APRT, ARAF, ARAP2, AREG, ARF3, ARF4, ARF5, ARFGAP1, ARFGAP2, ARFIP2, ARFRP1, ARHGAP12, ARHGAP39, ARHGDIA, ARHGDIB, ARHGEF18,
ARID2, ARID4A, ARIH1, ARIH2, ARL14, ARL2, ARL2BP, ARL6IP4, ARMC6, ARMCX3, ARPC1A, ARPC1B, ARPC4, ARPC5, ARPC5L, ARRDC1, ARRDC2, ARTN, ASAH1, ASAP1, ASB1, ASB6, ASB9, ASCC2, ASL,
ASPH, ASPHD1, ASS1, ATAD1, ATAD2, ATF1, ATF7, ATF7IP, ATG101, ATG12, ATG2B, ATG4B, ATG4D, ATOSB, ATOX1, ATP10D, ATP1B3, ATP2A2, ATP2B1, ATP2B4, ATP2C1, ATP5F1D, ATP5MC1, ATP5MC3, ATP5MF,
ATP5MJ, ATP6AP2, ATP6V0C, ATP6V1B2, ATP6V1E1, ATP6V1F, ATP9A, ATR, ATRN, AURKAIP1, AURKC, AVEN, B3GALT4, B3GNT3, B3GNT4, B4GALT5, BABAM1, BAD, BAK1, BAMBI, BANF1, BAP1, BAZ1A, BAZ1B, BAZ2B,
BBC3, BBLN, BBS10, BCAM, BCAP29, BCAS4, BCAT2, BCKDK, BCL2L1, BCL2L12, BCL6, BCL7B, BCL7C, BCLAF1, BCS1L, BDH1, BECN1, BET1, BET1L, BEX1, BEX2, BGLAP, BIK, BIRC6, BLOC1S1,
BLOC1S2, BLOC1S4, BLVRB, BMAL2, BMP2, BMPR1A, BNIP3, BOLA1, BOLA3, BORCS5, BPGM, BPTF, BRAT1, BRD4, BRI3, BRK1, BRMS1, BRWD1, BTAF1, BTBD6, BUD31, BYSL, BZW2, C11orf24, C11ORF48,
C12orf43, C12orf57, C12orf75, C19orf12, C19orf25, C19orf33, C19orf48P, C19orf53, C1GALT1, C1GALT1C1, C1orf122, C1orf50, C1orf56, C1QBP, C1QL1, C1QTNF1, C2CD5, C5orf15, C6orf136, C8orf33, C9orf78, CA12, CA2, CALM1, CALML3,
CAND1, CAPG, CAPNS1, CAPS, CAPZB, CARD18, CARHSP1, CARM1, CARS2, CASP1, CASP8AP2, CAVIN1, CAVIN3, CBLC, CBS, CBX3, CBX5, CBY1, CCAR1, CCDC107, CCDC124, CCDC167, CCDC32, CCDC43, CCDC47,
CCDC66, CCDC8, CCDC9B, CCHCR1, CCM2, CCNI, CCNO, CD2BP2, CD40, CD46, CD58, CD70, CD99L2, CDA, CDC25B, CDC34, CDC37, CDC37L1, CDC42, CDC42EP1, CDC42EP5, CDC50B, CDCA4, CDH13, CDH4,
CDHR1, CDIP1, CDK12, CDK16, CDK2, CDK2AP2, CDK4, CDK5R1, CDK5RAP2, CDK5RAP3, CDKN1A, CDKN2A, CDR2L, CDT1, CEBPZ, CENATAC, CENPBD1P, CENPC, CENPN, CENPV, CEP112, CEP135, CEP192, CEP350, CFL1,
CHCHD1, CHCHD2, CHCHD3, CHCHD4, CHCHD5, CHCHD6, CHCHD7, CHD1, CHIC2, CHKB, CHMP1A, CHMP2A, CHMP3, CHMP7, CHST11, CHST12, CHST2, CHTF18, CIAO2B, CIAPIN1, CIB1, CIB2, CISD1, CKAP5, CKS2,
CLASP2, CLASRP, CLCA4, CLCF1, CLDN23, CLIC1, CLIC3, CLMB, CLMP, CLN8, CLPP, CLTA, CLTB, CLTC, CMSS1, CMTM7, CNKSR3, CNN2, CNN3, CNOT7, CNOT9, COA4, COA8, COASY, COG4,
COL12A1, COL4A6, COL5A2, COMMD5, COMMD6, COMTD1, COPE, COPS2, COPS6, COPS7A, COPS7B, COPZ1, COQ2, COQ9, CORO1A, CORO1B, COTL1, COX14, COX16, COX17, COX5B, COX6B1, COX7A2, COX7A2L, COX8A,
CPD, CPNE8, CPS1, CPSF4, CRADD, CRB3, CREB3, CREBRF, CRELD2, CREM, CRIP2, CRIPT, CRLS1, CRYAB, CRYBG1, CRYL1, CSE1L, CSNK1D, CSNK1G2, CSNK2A1, CSNK2B, CSRP1, CSRP2, CST6, CTBP1,
CTBS, CTDNEP1, CTDP1, CTDSP2, CTSC, CTSK, CTSL, CTSO, CTTN, CTTNBP2NL, CTU2, CUEDC2, CUL2, CUTA, CUTC, CUX1, CWC22, CXXC1, CXXC5, CYB5A, CYB5B, CYB5R2, CYC1, CYCS, CYFIP2,
CYGB, CYP4F2, CYREN, CYRIA, CYSTM1, CYTH2, CYYR1, DAD1, DALRD3, DAP, DAPL1, DAXX, DBI, DBNDD2, DBP, DCAF11, DCAF12, DCAF7, DCBLD1, DCLRE1C, DCN, DCPS, DCTD, DCTN2, DCTN4,
DCTN5, DCTPP1, DCUN1D3, DCUN1D5, DDA1, DDAH2, DDIT3, DDRGK1, DDT, DDX20, DDX39A, DDX39B, DDX41, DDX56, DEAF1, DECR2, DEDD, DEDD2, DEF8, DEGS1, DELE1, DENND1A, DENND2B, DENND4A, DENND4C,
DEPP1, DESI1, DEXI, DFFA, DGAT1, DGKZ, DGUOK, DHODH, DHPS, DHRS11, DHX29, DHX36, DHX57, DIP2C, DIS3, DIS3L, DMAC1, DMTN, DMXL1, DNAJB2, DNAJB6, DNAJC1, DNAJC10, DNAJC8, DNASE1L1,
DNER, DNPEP, DNPH1, DNTTIP1, DOCK7, DOP1A, DPF2, DPH3, DPH6, DPM2, DPP7, DPY30, DPYD, DR1, DRAP1, DRC11, DRG1, DRG2, DSC2, DSTN, DTD1, DUS3L, DUSP14, DUSP16, DUSP23,
DVL3, DXO, DYNC2LI1, DYNLL2, DYRK3, DZIP3, E2F8, EBAG9, EBP, ECE2, ECI1, ECM1, ECSIT, EDF1, EEF1AKMT2, EFCAB7, EFHD2, EFNB3, EGFLAM, EGFR, EGLN2, EGR1, EHD3, EHF, EHHADH,
EI24, EIF1AD, EIF2B2, EIF2B4, EIF3F, EIF3G, EIF3I, EIF3K, EIF4E2, EIF4EBP1, EIF4G3, EIF5A, EIF6, EIPR1, ELF4, ELOB, ELOC, ELOF1, ELOVL7, ELP5, EMC6, EMC9, EMD, EMG1, EMP1,
EMP2, ENKD1, ENSA, ENTPD6, ENTR1, EOGT, EP300, EPB41L1, EPB41L2, EPCAM, EPHB2, EPM2AIP1, EPS15, ERAL1, ERCC1, EREG, ERG28, ERLIN2, ERP44, ESRRA, ESS2, ESX1, ETFDH, ETHE1, ETV5,
EVA1A, EVA1C, EXOC8, EXOSC1, EXOSC3, EXOSC4, EXOSC5, EXOSC7, EXOSC9, F2R, FADS2, FAH, FAHD2A, FAHD2B, FAM110A, FAM174C, FAM193A, FAM199X, FAM219A, FAM32A, FAM50A, FAM50B, FAM89B, FANCL, FAR1,
FARSA, FAS, FASTK, FASTKD2, FBL, FBLIM1, FBLN1, FBN2, FBXL16, FBXL2, FBXO2, FBXO22, FBXO25, FBXO42, FBXW2, FBXW4, FBXW5, FDFT1, FDPS, FDX2, FERRY3, FEZ1, FGD1, FGFR2, FHL1,
FHL3, FIBP, FIG4, FIGNL1, FIS1, FKBP11, FKBP1A, FKBP1B, FKBP7, FKBP8, FKBPL, FKTN, FLAD1, FLII, FLRT3, FLYWCH1, FMC1, FMNL2, FNBP4, FNDC3B, FNDC4, FOLR1, FOLR3, FOS, FOSL1,
FOXRED1, FRAT2, FSIP1, FSTL1, FTSJ1, FUCA1, FUCA2, FUNDC1, FUNDC2, FUZ, FYB1, FZD6, GABARAP, GABPB1, GADD45GIP1, GAL, GALE, GALNT14, GALNT18, GALNT5, GALNT7, GALT, GAMT, GBA2, GCA,
GCAT, GCC2, GCDH, GDF15, GDI1, GDPD5, GEMIN7, GET3, GFER, GFPT2, GFUS, GGH, GGT6, GGTLC2, GIGYF2, GINS2, GINS4, GIPC1, GIT1, GIT2, GJB2, GLIPR1, GLIPR2, GLO1, GLT8D2,
GMDS, GMPPA, GMPPB, GNA11, GNA15, GNAI2, GNAL, GNB1, GNB1L, GNB2, GNPNAT1, GNPTAB, GNS, GOLGA4, GOLGB1, GOLPH3, GORASP1, GOSR2, GOT1, GOT2, GPI, GPN2, GPR180, GPRASP3, GPRIN1,
GPS1, GPS2, GPT2, GPX2, GPX3, GRB14, GRB2, GRPEL1, GRWD1, GSTM3, GSTZ1, GTF2H4, GTF2H5, GTF3A, GTF3C5, GTF3C6, GTPBP6, GUCD1, GUK1, GULP1, H1-2, H2BC10, H2BC12, H2BC21, H2BC5,
HACL1, HADH, HARS1, HARS2, HAS3, HAUS6, HAUS7, HAX1, HCAR3, HCCS, HDAC7, HDGF, HDHD3, HDHD5, HEATR5B, HEBP1, HELZ, HERC4, HIF1A, HIF1AN, HIGD2A, HILPDA, HINFP, HINT1, HIVEP2,
HLTF, HMOX1, HMOX2, HNRNPAB, HOGA1, HOMER3, HOXA2, HOXA9, HOXB7, HOXC10, HOXC13, HPCAL1, HPS1, HPS3, HRAS, HS1BP3, HSD11B1, HSD17B1, HSD17B11, HSD17B8, HSF2BP, HSP90B1, HSPA13, HSPB8, HTRA2,
HYCC2, HYI, HYKK, IBTK, ICAM3, ID1, ID3, IDH2, IDH3B, IDH3G, IDS, IFI27L2, IFI30, IFRD2, IFT20, IFT70B, IFT74, IGF2, IGFBP4, IGFL1, IGIP, IL13RA1, IL15, IL15RA, IL18,
IL1RN, IL20RB, IL23A, IL33, IL36G, ILF2, IMMP2L, IMP4, IMPACT, ING4, INO80B, INO80C, INPP1, INPP5E, INPP5F, INPPL1, INSIG1, INTS11, INTS6, INTS6L, IPO13, IQCB1, IQGAP1, IQGAP2, IRAK2,
IRS2, IRX1, ISCA2, ISG20L2, ISOC2, ITFG1, ITFG2, ITGAE, ITGAV, ITGB1, ITGB1BP1, ITGB5, ITGB6, ITGBL1, ITPA, ITSN2, JAK2, JMJD8, JOSD1, JOSD2, JPT1, JRKL, KAT2B, KAT5, KAT8,
KB-1995A5.13, KCNG1, KCNJ15, KCNJ2, KCTD11, KCTD2, KCTD3, KDM3A, KDM5B, KIAA0513, KIAA0930, KIAA1586, KIDINS220, KIF1B, KIF1C, KIF22, KIF2A, KIF3A, KIF3C, KIF9, KIFAP3, KIN, KLC3, KLHL13, KLHL28,
KLHL9, KLK5, KMT5B, KRT10-AS1, KRT15, KRT18, KRT75, KTN1, KYNU, LAGE3, LAMB1, LAMP2, LAMTOR1, LAMTOR2, LAMTOR4, LAMTOR5, LAPTM5, LARP1B, LARP4B, LARP6, LBH, LCLAT1, LCMT1, LCN2, LCP1,
LEMD1, LETM2, LIAT1, LIMK2, LIPA, LITAF, LMBRD1, LMNB2, LOXL2, LPXN, LRBA, LRIG3, LRP11, LRPPRC, LRR1, LRRC23, LRRC28, LRRC37B, LRRC59, LRRC75B, LRRC8C, LRRC8D, LSM1, LSM10, LSM2,
LSM4, LSM5, LSM6, LSM7, LSR, LTAP1, LTB4R, LTBP2, LURAP1L, LY75, LYLDT1, LYPLA2, LYRM4, LYRM7, LYSMD1, LZTR1, MACF1, MACROD1, MACROH2A1, MACROH2A2, MAD2L2, MAF1, MAFB, MAGT1, MAN2B2,
MANBAL, MANEAL, MAP1B, MAP2, MAP2K1, MAP2K2, MAP2K3, MAP2K4, MAP3K7CL, MAP3K8, MAP3K9, MAP7D1, MAPKAP1, MAPKAPK3, MARCHF2, MARCHF6, MARCHF7, MARCKSL1, MARK4, MARVELD2, MASTL, MATN2, MATR3, MBD3, MBD6,
MCAM, MCAT, MCCC1, MCOLN1, MCOLN3, MCRIP2, MCRS1, MCTS1, MCUR1, MDFI, MDH2, MEA1, MECOM, MECR, MED11, MED14, MED23, MED28, MED29, MED30, MED8, MELTF, MEPCE, MEST, METTL22,
METTL6, MFAP2, MFAP5, MGARP, MGLL, MGMT, MICA, MICOS13, MID1IP1, MIEF1, MIEN1, MIF4GD, MIIP, MINPP1, MIOS, MIPEP, MKKS, MKNK1, MLF2, MLKL, MLST8, MLX, MME, MMP14, MOCS2,
MOK, MON1B, MON2, MPC2, MPG, MPHOSPH8, MPI, MPND, MPST, MPV17, MRPL11, MRPL14, MRPL18, MRPL2, MRPL21, MRPL23, MRPL24, MRPL27, MRPL28, MRPL30, MRPL34, MRPL37, MRPL4, MRPL41, MRPL43,
MRPL51, MRPL52, MRPL53, MRPL54, MRPL55, MRPS11, MRPS12, MRPS14, MRPS15, MRPS16, MRPS17, MRPS18A, MRPS2, MRPS21, MRPS23, MRPS24, MRPS26, MRPS33, MRPS34, MRPS7, MRRF, MRTO4, MSANTD3, MSH2, MSH6,
MSRB1, MSRB3, MST1R, MSTO1, MT1X, MTCH1, MTFR1, MTFR1L, MTHFD2, MTHFS, MTMR14, MTPAP, MTREX, MTX2, MUTYH, MVB12A, MXRA7, MYCBP2, MYG1, MYH10, MYL12A, MYL5, MYL6, MYL6B, MYO6,
MYPOP, N4BP2L2, NAA10, NAA20, NAA38, NAA80, NADK, NAIF1, NANS, NARF, NARS2, NAXE, NCK2, NCKIPSD, NCOA1, NCOA6, NCOA7, NCOR1, NCS1, NDUFA1, NDUFA11, NDUFA13, NDUFA2, NDUFA3, NDUFA6,
NDUFA7, NDUFA8, NDUFAF1, NDUFAF3, NDUFAF5, NDUFAF6, NDUFB1, NDUFB10, NDUFB2, NDUFB7, NDUFS6, NDUFS7, NDUFS8, NDUFV3, NEDD4, NEDD8, NEIL3, NEK3, NEK6, NELFCD, NELFE, NEMF, NET1, NETO2, NFKBIE,
NFKBIZ, NFXL1, NGRN, NHP2, NIBAN1, NIPBL, NIT1, NKIRAS2, NKTR, NME1, NME1-NME2, NME2, NME4, NMNAT1, NMNAT2, NMRAL1, NMRK1, NOD2, NOL3, NOP10, NOP16, NOP56, NOP58, NOPCHAP1, NOSIP,
NOTCH2NLA, NPM3, NQO1, NR1H2, NR1H3, NR3C1, NR4A2, NRAS, NRBP1, NRCAM, NREP, NRF1, NRG1, NRP1, NSFL1C, NSMCE1, NSMF, NT5C3B, NT5DC2, NT5DC3, NTF4, NTM, NTMT1, NTN4, NTPCR,
NUBP1, NUBP2, NUDC, NUDCD2, NUDT12, NUDT16L1, NUDT21, NUDT22, NUDT3, NUP153, NUP205, NUP42, NUPR1, NXPE3, NXT1, OAF, OARD1, OAZ2, OCEL1, OCIAD2, ODF2, OFD1, OGA, OGFRL1, OGG1,
OLFML2A, OPA3, ORAI2, ORC3, ORMDL2, OSBPL10, OSBPL3, OSER1, OSGEP, OSR2, OSTF1, OTUB1, OVOL2, P4HTM, PA2G4, PABPN1, PACSIN2, PACSIN3, PADI1, PAFAH1B3, PAFAH2, PAIP2, PAK6, PALB2, PAM,
PAM16, PAMR1, PAN2, PAPSS2, PARL, PARP14, PARP6, PAWR, PC, PCBD1, PCBP1, PCBP4, PCDHA1, PCDHA10, PCDHA11, PCDHA12, PCDHA13, PCDHA4, PCDHA6, PCDHA7, PCDHA8, PCDHA9, PCDHAC1, PCF11, PCGF1,
PCM1, PCMTD2, PCNA, PCYT1A, PCYT2, PDCD2, PDIA3, PDK4, PDLIM2, PDLIM4, PDLIM7, PDS5A, PDS5B, PDXP, PDZD11, PDZD2, PDZK1IP1, PEA15, PELI3, PELO, PEMT, PER1, PEX19, PEX2, PEX3,
PFDN2, PFDN5, PFN1, PFN2, PGAP6, PGF, PGLS, PGM2L1, PGM3, PHAF1, PHB1, PHB2, PHC2, PHF19, PHF3, PHF5A, PHIP, PHLDA1, PHLDB2, PHPT1, PHYH, PHYKPL, PI3, PIAS1, PIGK,
PIGU, PIH1D1, PIK3C2B, PIKFYVE, PIN1, PINK1, PINX1, PIP4P1, PITX1, PKD2, PKIG, PLA2G10, PLA2G7, PLAT, PLAU, PLAUR, PLEKHA5, PLEKHF1, PLEKHG4, PLPP1, PLPP6, PLSCR4, PLXNA2, PMF1, PMM2,
PMS1, PNISR, PNKP, PNO1, PNPLA4, POGLUT2, POLD1, POLD2, POLD4, POLDIP2, POLE3, POLE4, POLR1C, POLR1F, POLR1G, POLR1H, POLR2D, POLR2F, POLR2H, POLR2I, POLR2J, POLR2K, POLR2L, POLR3B, POLR3D,
POLR3E, POLR3K, POMZP3, PON2, POP4, POP5, POP7, POPDC3, POU2F1, PPARD, PPBP, PPCDC, PPCS, PPDPF, PPFIA1, PPFIBP2, PPIC, PPIE, PPIH, PPIP5K2, PPM1F, PPM1G, PPP1CA, PPP1R11, PPP1R12A,
PPP1R12C, PPP1R16A, PPP1R35, PPP1R7, PPP2R1A, PPP4C, PPP4R1, PPT2, PQBP1, PRAF2, PRCC, PRDM1, PRDX1, PRDX5, PREB, PRELID1, PRICKLE4, PRKAB1, PRKAG1, PRKD1, PRKX, PRMT1, PRMT2, PRMT8, PRMT9,
PRNP, PRPS1, PRPSAP2, PRR13, PRR16, PRR5L, PRR7, PRRC2C, PRSS12, PRSS22, PSMB2, PSMB3, PSMB5, PSMB6, PSMB7, PSMC3, PSMC4, PSMC5, PSMD13, PSMD2, PSMD3, PSME3, PSMF1, PSMG1, PTER,
PTGES2, PTGES3, PTGS2, PTOV1, PTPRE, PTPRZ1, PTRH1, PTRHD1, PUSL1, PXDC1, PYM1, PYROXD1, QDPR, QNG1, R3HDM4, RAB1B, RAB29, RAB32, RAB34, RAB4A, RAB4B, RAB5B, RAB5C, RAB5IF, RABAC1,
RABEPK, RABL6, RAD23A, RAD54B, RALGAPA1, RALGAPB, RALY, RANBP1, RANBP2, RANBP6, RANGRF, RAP1A, RAPH1, RAVER1, RAVER2, RBBP4, RBBP5, RBM10, RBM15B, RBM24, RBM25, RBM26, RBM3, RBM45, RBM8A,
RBMS3, RBMXL1, RBPMS, RBX1, RCBTB2, RCC1L, RCOR3, RECQL, RELCH, REPS2, RER1, RETREG3, REV3L, REX1BD, REXO4, RFC2, RFXANK, RGS19, RGS3, RHBDF2, RHBDL2, RHEB, RHOA, RHOC, RHOD,
RHOF, RHOG, RIC8A, RIMS2, RING1, RIT1, RITA1, RLF, RMND5B, RNASE7, RNASEH1, RNASEH2A, RNASEH2C, RNF10, RNF103, RNF113A, RNF14, RNF149, RNF181, RNF19B, RNF213, RNF220, RNF34, RNF39, RNF41,
RNF44, RNF5, RNF7, RNPS1, ROBO1, ROBO3, ROMO1, RP1-222E13.10, RP11-392O18.1, RP5-1187M17.10, RPAIN, RPL23AP32, RPL26L1, RPL36, RPL36A, RPL8, RPLP1, RPN2, RPP14, RPP21, RPP25L, RPRD1B, RPRD2, RPS11, RPS19BP1,
RPS5, RPS6KA1, RPS6KA2, RPS6KA4, RPS6KC1, RPUSD3, RRAD, RRAS, RRBP1, RRP36, RRP7A, RRP8, RRP9, RTCA, RTL6, RTL8C, RUNDC1, RUVBL2, RXRA, S100A10, S100A11, S100A13, S100A14, S100A16, S100A4,
S100A6, SAA1, SAA2, SAA4, SAC3D1, SACK1F, SACS, SAE1, SAMD1, SAMD9, SART1, SASS6, SAT1, SAXO6, SCAF8, SCAND1, SCAPER, SCG5, SCLY, SCMH1, SCNM1, SCRN2, SCYL2, SDF2, SDHAF4,
SDR16C5, SEC13, SEC14L2, SEC24B, SEC61B, SEC61G, SELENOW, SEMA4G, SENP2, SENP3, SEPHS1, SERF1A, SERF1B, SERF2, SERINC1, SERINC3, SERPINA3, SERPINB8, SERTAD1, SESN2, SETBP1, SETD2, SF3B1, SF3B5, SFXN1,
SFXN2, SGCE, SGMS1, SGPP1, SGSM3, SH2D4A, SH3BGRL3, SHARPIN, SHPRH, SHROOM3, SHTN1, SIAH2, SIK1, SIN3A, SINHCAF, SIRAL1, SIRPA, SIRT2, SIRT5, SIRT7, SIVA1, SKP2, SLC16A2, SLC16A4, SLC18B1,
SLC22A4, SLC25A1, SLC25A10, SLC25A11, SLC25A19, SLC25A38, SLC25A39, SLC25A40, SLC26A11, SLC26A2, SLC27A5, SLC2A4RG, SLC35A1, SLC35A4, SLC35F3, SLC37A4, SLC38A1, SLC38A2, SLC39A10, SLC39A4, SLC39A6, SLC39A8, SLC40A1, SLC41A1, SLC41A3,
SLC48A1, SLC6A15, SLC7A6OS, SLC9A6, SLFN12, SLIRP, SLK, SLTM, SLX9, SMAD3, SMAD7, SMAP2, SMARCA1, SMARCB1, SMC3, SMDT1, SMIM12, SMIM14, SMIM7, SMUG1, SMURF1, SMYD5, SNAP47, SNAPC1, SNAPIN,
SNCA, SNF8, SNPH, SNRNP25, SNRPA, SNRPB, SNRPD2, SNRPF, SNRPN, SNU13, SNURF, SNX11, SNX12, SNX17, SNX33, SNX5, SOAT1, SP110, SP140L, SPACA9, SPAG7, SPATC1L, SPCS1, SPECC1L, SPHK1,
SPINK6, SPMIP4, SPMIP8, SPRING1, SPSB1, SPSB2, SRGAP2, SRM, SRRD, SRSF10, SRSF9, SRXN1, SS18L1, SSBP3, SSBP4, SSNA1, SSU72, ST20-AS1, ST6GALNAC5, STAG1, STAM, STARD10, STAT4, STAT5A, STEAP2,
STK25, STK35, STN1, STRA13, STX10, STX4, STX5, STX6, STYXL1, SULT1A1, SUMO3, SUMO4, SUN1, SUPT4H1, SURF1, SURF2, SVIL, SYNE2, SYNJ1, SYNRG, SYPL1, SYT8, SZRD1, TAF10, TAF11,
TAF12, TAF5L, TAGLN, TAGLN2, TALDO1, TAMM41, TANGO2, TAOK1, TARBP2, TAX1BP1, TAX1BP3, TBC1D22A, TBC1D31, TBC1D7, TBPL1, TCAF1, TCEA2, TCEAL3, TCEAL8, TCF3, TCF7L1, TCP11L1, TENT5A, TENT5B, TEX30,
TFPI, TFPT, TGFA, THBD, THEMIS2, THOC1, THOC2, THOC5, TIMELESS, TIMM10, TIMM10B, TIMM13, TIMM17B, TIMM22, TIMM23, TIMM29, TIMM50, TIMM8B, TIMMDC1, TIMP2, TIMP3, TJP1, TLCD5, TLNRD1, TLR2,
TM9SF3, TMA16, TMED3, TMEM106B, TMEM106C, TMEM11, TMEM117, TMEM120A, TMEM134, TMEM141, TMEM160, TMEM167A, TMEM18, TMEM200A, TMEM203, TMEM208, TMEM216, TMEM222, TMEM230, TMEM242, TMEM255A, TMEM256, TMEM258, TMEM263, TMEM40,
TMEM41B, TMEM42, TMEM54, TMEM59, TMEM61, TMEM87A, TMEM94, TMSB10, TMSB15A, TMX3, TNFAIP1, TNFAIP2, TNFAIP3, TNFRSF14, TNFRSF21, TNFRSF25, TNFRSF6B, TNNI3K, TNNT1, TNS2, TOMM22, TOMM34, TOMM40, TOMM5, TOP1,
TP53BP2, TP53RK, TPBG, TPD52, TPD52L1, TPD52L2, TPGS2, TPI1, TPM1, TPM2, TPM4, TPR, TPRA1, TPST1, TPST2, TRAF3IP2, TRAF7, TRAPPC1, TRAPPC11, TRAPPC2L, TRAPPC3, TRAPPC6A, TREM1, TRIAP1, TRIM24,
TRIM26, TRIM27, TRIM36, TRIM41, TRIP6, TRIR, TRMT1L, TRNP1, TRPC1, TRPM2, TRPT1, TRRAP, TSEN54, TSLIG1, TSPAN4, TSPO, TSR2, TSR3, TSSC4, TST, TTC38, TTLL12, TUBB, TUFM, TUSC1,
TUSC2, TUT7, TWF2, TWIST1, TWNK, TWSG1, TXN, TXN2, TXNDC17, TXNL4B, TYW1, UAP1L1, UBA7, UBE2A, UBE2D4, UBE2E2, UBE2M, UBE3D, UBE4A, UBFD1, UBL5, UBOX5, UBQLN1, UBR2, UBR3,
UBR5, UBTD1, UBXN1, UBXN8, UCK1, UCKL1, UFC1, UFL1, UGCG, UNC13B, UPF2, UPK1B, UPP1, UQCC2, UQCR10, UQCR11, UQCRH, UQCRQ, URI1, URM1, UROS, USB1, USE1, USP13, USP15,
USP21, USP25, USP33, USP46, USP47, UXT, VAMP3, VAMP4, VAMP8, VCPIP1, VDAC1, VDAC2, VEZF1, VMA12, VPS13A, VPS13C, VPS13D, VPS25, VPS26B, VPS28, VPS51, VPS72, VPS8, VRK3, VTI1B,
VWA8, WASHC5, WDFY3, WDR13, WDR18, WDR19, WDR4, WDR44, WDR46, WDR5, WDR54, WDR7, WDR76, WDR77, WDR83, WDR83OS, WFDC2, WHR1, WHRN, WIPI1, WRN, XDH, XIST, XKR8, XRCC2,
XRN1, XTBD1, YAE1, YARS1, YBEY, YBX1, YDJC, YEATS4, YIF1A, YIF1B, YIPF1, YIPF2, YIPF3, YJU2B, YKT6, YME1L1, YTHDF1, Z83844.2, Z84479.1, ZBED4, ZBTB1, ZBTB11, ZBTB9, ZCCHC17, ZCCHC3,
ZDHHC13, ZDHHC16, ZDHHC18, ZDHHC3, ZFAND2B, ZFAND3, ZFC3H1, ZFP36, ZFP36L2, ZFPM1, ZFTRAF1, ZFYVE1, ZFYVE16, ZGPAT, ZIC2, ZMYND11, ZMYND19, ZMYND8, ZNF12, ZNF133, ZNF16, ZNF212, ZNF213, ZNF217, ZNF232,
ZNF267, ZNF3, ZNF32, ZNF324B, ZNF35, ZNF384, ZNF394, ZNF410, ZNF415, ZNF451, ZNF462, ZNF488, ZNF512B, ZNF513, ZNF518A, ZNF518B, ZNF526, ZNF555, ZNF582, ZNF593, ZNF638, ZNF665, ZNF667, ZNF681, ZNF688,
ZNF691, ZNF746, ZNF747, ZNF776, ZNF784, ZNF785, ZNF787, ZNF91, ZNHIT1, ZNRD2, ZP3, ZP4, ZPR1, ZRANB3, ZXDA, ZXDC, ZYX
